# snRNA processing

Organism: Caenorhabditis elegans
Source: Gene Ontology annotations
Aspect: biological process
Evidence codes: IBA biological aspect of ancestor; IEA electronic annotation

Any process involved in the conversion of a primary small nuclear RNA (snRNA) transcript into a mature snRNA molecule. The primary function of snRNAs is processing pre-messenger RNA in the nucleus. They have also been shown to aid in the regulation of transcription factors (7SK RNA) or RNA polymerase II (B2 RNA), and maintaining the telomeres.

Genes annotated directly (3):
- ints-11 (Integrator complex subunit 11): involved in, IBA
- ints-7 (Integrator complex subunit 7): involved in, IEA
- ints-9 (Beta-Casp domain-containing protein): involved in, IEA

Further genes annotated to more specific terms (21):
crn-5, dkc-1, exos-2, exos-3, exos-4.1, exos-4.2, exos-7, exos-8, exos-9, F53H1.4, ints-1, ints-2, ints-4, ints-5, ints-6, ints-8, nola-3, parn-2, usip-1, Y17G7B.18, Y48A6B.3

Identifier: GO:0016180
Synonyms: snRNA maturation; snRNA production
Parent terms: is a RNA processing; is a snRNA metabolic process
Child terms with annotated genes: snRNA 3'-end processing (19); snRNA modification (4)
